Gene set: mRNA_AES_19796622
Species: Homo sapiens
Database: Harmonizome dataset ESCAPE Omics Signatures of Genes and Proteins for Stem Cells
Study: PMID:19796622
Set type: PubMedID
Association: gene-PubMedID associations by PubMedID of publication reporting gene signature
Measurement: association by data aggregation

Positive association (165):
ABI3, ACOT1, ADIPOQ, AHSP, ANGPT1, ANKK1, ANKRD24, ANKRD34A, ANKRD66, APOB, APOC2, ARL6IP5, ATXN1, ATXN7L3, BATF2, BHLHE41, BLOC1S3, C1R, C2orf72, CALCB, CAMK2A, CCDC154, CCDC38, CDKN2A, CDX2,
CELF3, CELF5, CFAP144P1, CFAP206, CHTF8, COL24A1, CPEB1, CRYBA1, CTSK, CUBN, CYP4F12, CYSLTR1, DKK1, DLG2, DRAM1, DUOX1, EHBP1, FAM89A, FAR2, FRMD4A, GABRA2, GABRP, GABRR3, GAST, GATA6,
GBP6, GCNT3, GJD2, GPR27, GPRIN1, H1-5, H3C2, HAUS6, HBE1, HGD, HIGD1B, HOXB8, HSPB3, IGFBP1, IGFBP5, ISM1, ITIH6, KANK4, KCNG3, KCNMB2, KCNQ1OT1, KCTD11, KHDC1L, KHDC3L, KIAA1614,
KLB, KLK13, KRT16, KRT17, LCP2, LIMK1, LINGO4, LSAMP, LSM14B, LTB, MALL, MAP3K8, MATN2, MCC, MDFI, MEGF11, MPST, MROH2B, MT4, MUC19, MYBL2, MYL10, MYOZ1, NFE2, NHERF4,
NKX6-3, NPM3, NPPA, NPPB, OAS2, OCM, ODAD3, OTOR, PAX2, PCDH15, PCK1, PDGFC, PIGT, PLA2G12B, PLA2G3, PLAC1, PLCD4, PLEKHS1, PLET1, POU4F2, POU5F1, PRPF19, PRR7, PRSS46P, PRTN3,
PSAP, PTAFR, PVALB, RAB5C, RALY, RASD1, RIPOR2, RNF151, RUSC2, SCN2B, SEMA7A, SERPINA5, SFXN5, SGCG, SH3RF2, SLC16A5, SLC6A7, SOX17, SPACA3, SRGN, STK32C, STMN4, SYNPO2L, SYT6, TAAR8,
TATDN2, TBC1D21, TCIM, TFEC, THEMIS, TMEM116, TNFRSF8, TRIL, TRPT1, USH1C, VSX2, WNT16, WNT7A, ZNF865, ZYG11A

Negative association (164):
ABCB5, ABLIM3, ADH1A, ANKRD22, ANKRD42, APLN, BMPR1B, BNC1, BTLA, BTN1A1, C5orf46, C8orf34, CALCR, CASP14, CASP4, CASR, CBLN4, CCDC171, CD44, CD79A, CD86, CDC26, CFH, CHMP4B, CHRM3,
CLDN11, CMTM5, COL4A5, CPB1, CRISPLD1, CSNK2A2, CXCL12, DAAM2, DCUN1D5, DLEU2, DLX2, DLX6, DMRT3, DNAH9, DNASE1, DNHD1, DRC3, DSC1, ELF4, ELP4, EPAS1, EPHB1, ERV3-1, EVX1, FABP7,
FAM169BP, FGF20, FOXD4, GABRA1, GABRR1, GLRA2, GPR171, GUCY1B1, HAPLN1, HOXA3, HOXA9, HOXB5, IFNG, IKZF2, IL7R, IRX3, IRX5, JAZF1, KATNIP, KCNH5, KCNT1, KCTD18, KCTD19, KIAA0040, KIAA0513,
KIAA1549L, KIAA1755, KRTAP6-1, LMBRD2, LRMDA, LRRC15, LRRC31, LRRIQ1, LRRN1, MBNL3, MEG8, MEIS2, MMD, MMP16, MOXD2P, MTMR11, MTNR1B, MUCL3, MYO3A, MYOCD, MYRFL, NAP1L5, NBEAL1, NCF2, NEBL,
NEUROG2, NKX2-2, NR2F1, NXPH1, OLIG3, OR1N1, OR6B1, OR8G1, OTX2-AS1, PAX3, PBX1, PCDH8, PHACTR3, PIWIL1, PKD2L2, PKLR, PLB1, PLEKHN1, PPP1R42, PRKCQ, PTPN20, PTPN5, PTPRZ1, PYCARD, RAX,
RBM46, RFLNB, RIT2, RNF180, RNF212, ROR1, SCN9A, SIX3, SLC1A1, SLC25A18, SLC25A21, SLC28A3, SLC6A4, SLCO6A1, SLITRK4, SOCS4, SOFU1, SOX30, SPACA4, SPOCK3, SPRR4, ST6GALNAC5, SULT1B1, TAAR2, TBX18,
TDRD6, TLE3, TLX1, TM6SF1, TMPRSS11BNL, TRIM68, TRPC1, UGT1A5, USP17L5, USP9Y, VWA7, VWDE, ZNF318, ZNF711
